Autoimmune lymphoproliferative syndrome ORPHA:3261
Homo sapiens, Enrichr library Orphanet Augmented 2021

Set type: genes associated with a disease
Resource: http://www.orphadata.org/

Genes (105):
- ALOX5AP (arachidonate 5-lipoxygenase activating protein)
- AOAH (acyloxyacyl hydrolase)
- APOBEC3G (apolipoprotein B mRNA editing enzyme catalytic subunit 3G)
- ARHGAP25 (Rho GTPase activating protein 25)
- ARHGAP30 (Rho GTPase activating protein 30)
- ARHGAP9 (Rho GTPase activating protein 9)
- BIN2 (bridging integrator 2)
- CASP10 (caspase 10)
- CCL4 (C-C motif chemokine ligand 4)
- CCL5 (C-C motif chemokine ligand 5)
- CCR2 (C-C motif chemokine receptor 2)
- CCR5 (C-C motif chemokine receptor 5)
- CCR7 (C-C motif chemokine receptor 7)
- CD2 (CD2 molecule)
- CD244 (CD244 molecule)
- CD247 (CD247 molecule)
- CD28 (CD28 molecule)
- CD300A (CD300a molecule)
- CD3E (CD3 epsilon subunit of T-cell receptor complex)
- CD40LG (CD40 ligand)
- CD48 (CD48 molecule)
- CD5 (CD5 molecule)
- CD52 (CD52 molecule)
- CD53 (CD53 molecule)
- CD96 (CD96 molecule)
- CST7 (cystatin F)
- CTSS (cathepsin S)
- CXCR3 (C-X-C motif chemokine receptor 3)
- CYTH4 (cytohesin 4)
- CYTIP (cytohesin 1 interacting protein)
- DOK2 (docking protein 2)
- DPEP2 (dipeptidase 2)
- EVI2B (ecotropic viral integration site 2B)
- FAS (Fas cell surface death receptor)
- FASLG (Fas ligand)
- FCMR (Fc mu receptor)
- FGR (FGR proto-oncogene, Src family tyrosine kinase)
- GBP5 (guanylate binding protein 5)
- GIMAP2 (GTPase, IMAP family member 2)
- GIMAP7 (GTPase, IMAP family member 7)
- GNLY (granulysin)
- GPR132 (G protein-coupled receptor 132)
- GPR171 (G protein-coupled receptor 171)
- GPR174 (G protein-coupled receptor 174)
- GPR65 (G protein-coupled receptor 65)
- GVINP1 (GTPase, very large interferon inducible pseudogene 1)
- GZMA (granzyme A)
- GZMB (granzyme B)
- GZMH (granzyme H)
- GZMK (granzyme K)
- ICOS (inducible T cell costimulator)
- IL10RA (interleukin 10 receptor subunit alpha)
- IL12RB1 (interleukin 12 receptor subunit beta 1)
- IL16 (interleukin 16)
- IL18RAP (interleukin 18 receptor accessory protein)
- IL2RB (interleukin 2 receptor subunit beta)
- IL2RG (interleukin 2 receptor subunit gamma)
- IRF1 (interferon regulatory factor 1)
- ITGAL (integrin subunit alpha L)
- ITGB2 (integrin subunit beta 2)
- ITGB7 (integrin subunit beta 7)
- JAK3 (Janus kinase 3)
- JAML (junction adhesion molecule like)
- KLRB1 (killer cell lectin like receptor B1)
- LCP2 (lymphocyte cytosolic protein 2)
- LTB (lymphotoxin beta)
- LY9 (lymphocyte antigen 9)
- MYO1F (myosin IF)
- MYO1G (myosin IG)
- NCF1 (neutrophil cytosolic factor 1)
- NCF1B (neutrophil cytosolic factor 1B (pseudogene))
- NKG7 (natural killer cell granule protein 7)
- P2RY10 (P2Y receptor family member 10)
- PATL2 (PAT1 homolog 2)
- PIK3R5 (phosphoinositide-3-kinase regulatory subunit 5)
- PRF1 (perforin 1)
- PRKCD (protein kinase C delta)
- PSTPIP1 (proline-serine-threonine phosphatase interacting protein 1)
- PTPN22 (protein tyrosine phosphatase non-receptor type 22)
- PTPRC (protein tyrosine phosphatase receptor type C)
- PYHIN1 (pyrin and HIN domain family member 1)
- RASAL3 (RAS protein activator like 3)
- RASGRP1 (RAS guanyl releasing protein 1)
- RASSF5 (Ras association domain family member 5)
- S1PR4 (sphingosine-1-phosphate receptor 4)
- SASH3 (SAM and SH3 domain containing 3)
- SELL (selectin L)
- SELPLG (selectin P ligand)
- SIRPG (signal regulatory protein gamma)
- SLAMF1 (signaling lymphocytic activation molecule family member 1)
- SLAMF6 (SLAM family member 6)
- SLAMF7 (SLAM family member 7)
- SNX20 (sorting nexin 20)
- SP140 (SP140 nuclear body protein)
- TAGAP (T cell activation RhoGTPase activating protein)
- TBX21 (T-box transcription factor 21)
- TIGIT (T cell immunoreceptor with Ig and ITIM domains)
- TNFSF8 (TNF superfamily member 8)
- TRAC (T cell receptor alpha constant)
- TRAF3IP3 (TRAF3 interacting protein 3)
- TRAT1 (T cell receptor associated transmembrane adaptor 1)
- TRBC1 (T cell receptor beta constant 1)
- UBASH3A (ubiquitin associated and SH3 domain containing A)
- VNN2 (vanin 2)
- ZBP1 (Z-DNA binding protein 1)
